increased vacuolar glycine level
Schizosaccharomyces pombe, PomBase single-locus phenotype annotations

A cell phenotype observed in the vegetative growth phase of the life cycle in which the amount of glycine measured in the vacuole is higher than normal.

Identifier: FYPO:0004771
Synonyms: increased level of glycine in vacuole; increased vacuolar glycine level during vegetative growth
Parent terms: is a increased level of substance in vacuole; is a increased cellular amino acid level

Genes whose perturbation gives this phenotype (1):
- avt3 (vacuolar amino acid transmembrane transporter Avt3): avt3delta (deletion, Substance quantification) PMID:26083598
